# leukodystrophy, hypomyelinating, 12

Organism: Homo sapiens
Source: GenCC gene-disease validity submissions

Genes (1):
- VPS11 (VPS11 core subunit of CORVET and HOPS complexes): strong (autosomal recessive, Labcorp Genetics (formerly Invitae)) PMID:26307567 PMID:27120463; supportive (autosomal recessive, Orphanet) PMID:26307567; strong (autosomal recessive, PanelApp Australia) PMID:26307567 PMID:27120463

Identifier: MONDO:0014732
